# piRNA transcription

Organism: Mus musculus
Source: Gene Ontology annotations
Aspect: biological process
Evidence codes: IBA biological aspect of ancestor; IMP mutant phenotype

The cellular synthesis of Piwi-interacting RNA piRNAs, a class of 24- to 30-nucleotide RNA derived from repeat or complex DNA sequence elements and processed by a Dicer-independent mechanism.

Genes annotated directly (1):
- Btbd18 (BTB domain containing 18): involved in, IMP PMID:28292424; IBA

Identifier: GO:0140541
Synonyms: Piwi-associated RNA transcription; PIWI-interacting RNA transcription
Parent terms: is a DNA-templated transcription
